Organism: Homo sapiens
Source: ChEA3 tissue library, heart
Content: genes co-expressed with the factor in samples of this tissue

Co-expressed genes (300):
PALB2, GPR63, RPE, RP11-480I12.9, SPDYE3, RUNDC3A, SFTPB, RP11-10G12.2, CDC20B, C10orf67, ZNF626, STMND1, PSPN, ANKRD42, RP11-849H4.2, MARVELD3, TTL, SIRPB1, RP13-644M16.4, ATAD3C, TNFAIP8, ACTR3C, PDZD9, WBP2NL, WTAPP1,
STK32A, MAGEA11, MSNP1, PSG11, ZNF157, RP11-551L14.4, OR51E2, MYO5C, NDST4, PTH2R, NPM1P24, RP11-339A11.1, CTB-23I7.3, USP17L6P, ARHGAP42P5, ZNF679, RP11-618I10.4, PHOX2B, OR10J8P, RP11-546B8.3, RP11-561N12.6, RP4-675G8.3, ATP6V0CP1, ARL5C, CEACAM22P,
HENMT1, FUT6, SDSL, RP11-570L14.1, ZNHIT3, ETNK2, ZSCAN2, RP11-80H5.5, IFT56, CARF, AC004813.1, GPR65, GCC2, PRAM1, PIK3CD, LILRA2, PSMG4, ALKBH2, HCAR1, TMEM52B, FAM131A, BRME1, LRRC69, UNKL, LA16C-431H6.6,
ZNF200, OGFR, POU2AF1, SLC39A4, ZNF8, SEH1L, AHI1, GATAD1, MISO1, FRS3, SCLY, NARF, NANS, CERS5, NPHS2, RPAIN, SNX11, PSMA6, SLC25A23, ZBTB7B, ZNF767P, DDX23, NGLY1, SLC1A6, CDAN1,
NOL11, ELMOD3, DEMA1, MOSPD2, PARP8, IRAK1BP1, FBXL20, ACOX1, AFG2A, MLKL, SLC4A1, ZNF813, CAMK1, RNASET2, BMERB1, KAT14, COX11, CCDC66, RIMKLA, ATPAF2, GNAI3, MTG2, ZCCHC8, DTX4, RAB32,
MRTO4, IFT22, RP11-10O17.1, XPNPEP3, AP4S1, OSBPL10, TROAP, CHMP1B, ZNF555, RSBN1L, TRIM73, MTND1P10, ZNF264, ARHGAP22, FKBP11, PEX26, WDR73, ADPGK, AC069368.3, TVP23C, SNCA, LSM7, TSLIG1, ZNF808, GIMAP1,
UNC80, FHIP1A, SEMA6B, LRCH3, ARHGAP28, MTAP, DPPA4, TMEM41B, HUS1, NKAP, PPP1R26P4, COQ5, NLK, ZNF471, CCNB3P1, VPS35L, C19orf12, UBE2J2, CSF3R, GAREM1, FIBP, PSEN1, IPO11, TLNRD1, PCNX4,
MKNK1, KIAA0930, RPS6KB2, POMT2, CCDC12, RBM8A, MVD, UBE2Q1, EHBP1L1, TEN1, IER5, ITGB2, NFE2L2, SPRYD4, LPAL2, PM20D2, RBM5, ZNF506, DHX36, ZBED5, RANBP9, NUP107, GNE, H2BC26, PI4KB,
TESC, IRAG1, COTL1, FLYWCH1, EPB41L5, MX1, PRMT2IP, HLA-F, TMEM147, ATOSB, AVL9, IFT80, NSMF, PDS5A, ELOC, KIFC3, FHIP2B, EIF2B3, STARD10, ARHGEF6, TMEM123, RBBP6, ABCE1, CDC5L, ORAI2,
FER, PPM1B, ATP6V1A, LGALS8, PYGL, ZNF121, STIP1, HCFC1, WDR90, SHPRH, TANGO2, PRKCB, AK2, RACK1, CBL, TP53INP1, TMEM170A, GPR107, TRIM33, ANKLE2, EFR3A, GRWD1, TMEM59, TMEM209, ME2,
VGLL4, SPN, DCAF11, APLP1, NXN, ZNFX1, SMIM7, POLR2A, RPL21, VAPB, ASPA, MLLT6, PLCD3, HBB, MEGF9, NEDD4, CYB561A3, EVI5, NCOA1, ANK3, VPS26C, FZR1, ELK4, SPOP, DNTTIP2,
COX17, TSG101, CCNB1IP1, SLC28A2, APOBR, TUBGCP6, PANK2, EMP2, VPS13B, GTF2IRD2, SIRT5, RASGRP3, RALGAPA1, INTU, ATXN3, BLOC1S6, PSIP1, RAB1B, MICOS13, ZNF766, GPATCH1, SUPT6H, TXN2, RBM20, TOR1AIP1

Transcription factor: ZNF468 (zinc finger protein 468)
